# camera-type eye morphogenesis

Organism: Xenopus laevis
Source: Gene Ontology annotations
Aspect: biological process
Evidence codes: IEA electronic annotation

The process in which the anatomical structures of the eye are generated and organized. The camera-type eye is an organ of sight that receives light through an aperture and focuses it through a lens, projecting it on a photoreceptor field.

Genes annotated directly (1):
- ift122.L (intraflagellar transport 122 L homeolog): acts upstream of or within, IEA

Further genes annotated to more specific terms (11):
tdrd7.L, nde1.S, lhx1.L, ctnnb1.S, phactr4.S, prox1.L, phactr4.L, hes2.L, vsx1.L, foxn4.S, edil3.L

Identifier: GO:0048593
Synonyms: camera-style eye morphogenesis
Parent terms: is a eye morphogenesis; part of camera-type eye development
Child terms with annotated genes: lens morphogenesis in camera-type eye (2); embryonic camera-type eye morphogenesis (3); retina morphogenesis in camera-type eye (7)
